# solute:proton symporter activity

Organism: Candida parapsilosis CDC317
Source: Gene Ontology annotations
Aspect: molecular function
Evidence codes: IEA electronic annotation

Enables the transfer of a solute or solutes from one side of a membrane to the other according to the reaction: solute(out) + H+(out) = solute(in) + H+(in).

Genes annotated directly (1):
- CPAR2_802240 (uncharacterized protein): enables, IEA

Identifier: GO:0015295
Synonyms: solute:hydrogen symporter activity
Parent terms: is a proton transmembrane transporter activity; is a solute:monoatomic cation symporter activity
